MBD4 (methyl-CpG binding domain 4, DNA glycosylase)
Homo sapiens, ChEA3, ARCHS4 co-expression library

Content: the 300 genes whose expression follows the factor's most closely across public RNA-seq samples

Co-expressed genes (300):
OR10A3 ZNF583 LPAL2 ZDHHC11B UTS2B CTDSP1 DAB2IP DLGAP2 WEE2 SLC26A2 CDC42BPB TRIM77 BCL2L10 ZNF840P CD37 MPRIP KPNA7 ATN1 MEGF8 GDF9 APP MAP4 PTPRS CLSTN1 OOSP2
DNMT1 EBLN1 CFAP58 TUBB8P7 LAMB2 MTSS2 SPTAN1 TCL1A NFE2L1 TUBB7P NCAPD2P1 ZC3H7B OR8G5 OOEP CTNNA1 TNPO2 DYNC1H1 SIGLEC10 ACTL8 CNOT12 KIF1C HCLS1 VN2R17P NLRP9 TUBB8P10
PTPRF NDST1 CDC42EP1 BOD1 HNRNPA1P8 CEP170B IGSF5 LLGL1 CENPU BTG4 ACCSL NLGN2 INPP5D AGAP1 DVL1 CD151 CHPF FKBP10 SPTBN1 ARHGEF17 DOCK2 BTBD2 NLRP4 DPPA3P2 PRRC2B
ADCY6 TUBB8B KLC2 GIPC1 ZAR1L PHLDB1 DDR1 DCTN1 SYK ZNF358 LCP1 BTK LAPTM5 TUBBP5 PARVG ZNF321P NLRP13 RAI1 PKD1 BCAR1 NCS1 CTIF HDLBP DPPA3 SLC12A4
CDC42EP4 KIF1B H3P6 SKI FAM168B DNAJC2 GANAB MTCL2 TRIM77BP TSPAN9 ABL1 TOM1L2 B2M RBFOX2 HPF1 SCRN1 TUBB8 MXRA7 ARHGDIB SCRIB GNB1 SREBF2 PTPN6 ZNF780A PIK3R2
LRP3 GTF3C1 DAG1 ARHGAP35 PLXNB1 ARPC2 HENMT1 INTS1 CHST3 FCRL1 TMEM150B SERPINH1 PTMS MAST2 GDI1 PTK7 EIF4A3P1 ADGRL1 EPB41L1 ACAP3 DKK3 ATP9A TMEM132A RAB11FIP5 IRAG2
MAPK8IP1 SBF1 SELENON LRP5 FSCN1 NFIX GOLGA2P7 DOCK8 CCDC59 MYO1C RPL39P34 CLIP2 PTPA ZNF215 PRRC2A EVI2B SPTBN2 TUBB8P9 CNTRL KIF1A CD53 PTPRU B4GALT2 LAMC1 ARHGEF25
TMEM184B GPC1 TRIO ATP13A2 CADM4 PIP5K1C SYDE1 UBA1 DOCK1 PLCG1 AP2B1 VPS29 CNTNAP1 LTBP3 CIC SLC25A23 ATG3 OBSL1 GEMIN5 AMOTL2 GOLM1 GIT1 ARHGAP23 GPR107 CAVIN1
ARHGEF12 TPRXL NIBAN2 DBN1 TMEM63B ARHGAP25 TMEM131L LMNB2 SEPTIN8 PPFIA3 FAM131B FBXL19 TIMP2 TAOK2 PCP4L1 RANGAP1 TUBB8P4 SCAF1 SASS6 WNK2 DDB1 B4GALNT4 VRK1 BAG6 LZTS2
EVI5L CTNNB1 PRPF40A FAM171A1 DCHS1 IFT25 LRP1 ADD1 CENPB CALM3 IKZF1 CLSTN3 CCDC85C FLNB FERMT3 NACC1 USP5 CYP4F44P ZNF512B GNA11 YWHAG PTPRM ERF PLXNB2 HMGN1P24
LGALS3BP RNF34 PKD1L2 WASHC3 ATP2A2 IRGM NCF4 ZP4 INF2 PACS2 PAPOLG AIF1 HINT1 EHD2 PYGB NEO1 BRSK1 DPPA5 SPN NCKAP1L LAIR1 FAM168A THRA RUSC2 KIRREL1
BCL2L2 TRIM2 GPSM3 ANKRD52 RAB28P5 RAB11FIP3 SPDYC HVCN1 DYNC1LI2 LSM8 ATP1A1 NHERF2 LYN TNRC18 ZCCHC7 VAT1 DYNLL2 SH3BP4 FIGLA PTAFR RRBP1 ELFN2 NEURL4 CD84 COL4A2
